Transcription factor: ZFP3 (ZFP3 zinc finger protein)
Species: Homo sapiens
Database: ChEA3 tissue library, upper GI
Content: genes co-expressed with the factor in samples of this tissue

Co-expressed genes (300):
PEX16 HNRNPMP1 ALPK3 VSIG8 ABC13-47488600E17.1 SLC25A1P5 RP11-198M15.1 CEACAM3 H2AC7 NUDT19P5 CH17-60O17.7 ZNF209P IGHV3OR16-13 LONRF2P2 GTF2IP3 AC027612.4 CTB-187L3.1 SYPL2 RP11-259G18.1 RP11-341D18.5 PROCA1 SYCE1 DNASE1L2 RP11-557J10.3 FRG1FP
TMPRSS6 F5 AC005795.1 CTC-429P9.4 CTD-2370N5.3 RP5-875O13.7 RP1-47A17.1 ATP5F1AP2 RP13-383K5.4 DPH3P1 PBX2P1 BEND3 ADCY4 IL6STP1 LCN10 RP11-10G12.2 SSTR1 RPL34P21 CIBAR1P1 IPO7P2 IGKV1-9 MYRIP GFI1 PDIA3P1 PDILT
CHRDL2 IFNLR1 DNAAF8 DENND11 IGHD SPN INSL3 RP3-468K18.7 MAST1 RPL35P3 RPL9P5 TCIRG1 AC009965.1 RP5-1136G2.1 SPDYE20P RP11-136C24.1 GDF9 TMEM86B AP000620.1 SNRPGP8 ASB1 EFCAB14 AL135787.1 ASPRV1 ZNF460
TGFBRAP1 KIAA0319L RPS6KA2 MCTP1 AC009299.5 TPM3P6 RPS4XP23 TATDN2P2 MCM9 IGHV3-23 PRR32 ARPC4-TTLL3 NRTN SOWAHB KB-1683C8.1 MMP24OS TMEM217 UQCRFS1P1 PEBP4 PSD4 ARRB1 ITGB3 BDH1 WFDC11 PAH
C1orf74 SLA RHBDF1 CASTOR2 MTSS1 RP11-467M13.3 AKAP5 MGAT5 RP11-497H16.8 KLHL4 TPSAB1 FIGNL2 TAGLN2P1 TBC1D2B TNFRSF17 TMEM181 TFCP2L1 SLC29A4 TPSB2 RP1-182O16.1 ADAM8 SLC27A3 ST18 RHPN2 JMJD4
INSIG1 FBXO10 CD48 MAN1A1 SLC35F5 SLC5A5 NT5DC1 GDF1 GRAPL N4BP3 EIF2AK3 RP11-152F13.13 CMTM4 C2CD4B BTG3P1 C6orf62 KIAA1614 MAST3 SPATA31H1 CPPED1 TMEM71 RDH12 RP11-241F15.10 CCDC85C MGAT1
RP11-51L5.7 ELAPOR1 KDR H2BC6 RPRD2 TMCC1 TMEM74 ZGPAT ARHGAP30 DYSF FAM120B H4C5 SLC45A4 DLL4 IKZF1 ABCC6P1 H2BP1 KLHL3 TIE1 RPL6P27 GOLGA6L1 CDH5 CTD-2561J22.2 SLC9A2 TBC1D13
IRF2BP1 RP11-1J11.1 STAG3L1 FAM238B TAS2R50 STARD13 IGKV1-12 PSTPIP1 CAPN13 JADE2 DMTF1 KRT17P7 RP11-631M21.7 CIAPIN1 BANK1 ADSS2 TRAK1 SLC9A5 SNX9 AHCYL2 SKIC2 MYL4 PLCH1 ADAMTS13 B3GALT5
ZNF534 RAB11FIP4 LEFTY2 MYO5C PAPOLG ZNF440 H2BC7 CACNA2D3 TIGD7 PCDH12 WDR81 FOXA3 PCDHB9 KRT17P4 RP11-667M19.9 CHKB APOBR TAB3 RDH5 WDR97 KRT17P5 USP22 CYP2AB1P ATP8B4 WSB1
KIAA1958 CDK12 PTPRK SMPD1 ITGAL ASAP2 SHANK1 CEP68 DTX4 SPATA20 RNF103 USP54 IMPDH1P10 NR3C2 RIN2 ZSCAN31 RP11-404O13.4 RAB39B SPTB CAPN7 XYLT1 LRRC57 ZFC3H1 GAPDHP73 AMER1
ZMYND19 FARP2 MGAT3 ARHGAP25 KCTD10 PDE2A RP4-665N4.4 RP3-347M6.1 CARMIL1 RPS20P21 ARHGAP26 FAM153A CFAP144P1 MAP3K2 SLC25A15 GP6 C10orf55 RP11-204M4.2 COL19A1 SLC2A3P1 RP11-934B9.3 CACNB2 TOB1 GRAMD1B KIF21B
TMUB2 ITPKA GATA2 SLC4A4 GBA2 CA4 RPS20P24 GPAA1P1 KLHL11 CAMTA2 TMEM238L CD99L2 CD34 SPTLC2 B3GNT2 ARAP1 AC012671.2 UNC5C SACK1A TRIM25 H2BP2 FEM1C POTEB3 ZNF71 TDRD9
